PRDM2 (PR/SET domain 2)
Homo sapiens, ChEA3 tissue library, retina

Content: genes co-expressed with the factor in samples of this tissue

Co-expressed genes (300):
NCOA6, PHF21A, ARID1A, MDC1, CNOT4, CLASP1, USP42, PTCH1, TFCP2, USF3, SIN3A, SMG7, KIAA1549, RPRD2, ZNF641, TAB3, MAPRE2, GATAD2B, KAT6A, SIK3, BSN, SPEN, EP300, SMARCC2, ARHGAP32,
FAXC, PCLO, SEPTIN6, RAB11FIP4, YLPM1, PCDHGC4, GABBR1, SOBP, RBM33, GSK3B, ASTN1, ZKSCAN8, CLCN6, L1CAM, HECTD4, DOCK3, MAP6, APBA1, EPB41, KCNAB3, RAB3C, CLVS2, RAB6B, CBFA2T2, ATP9A,
TRIM44, NCOR1, LGALS8, CEP126, WAC, ATXN7, RTN1, R3HDM2, ACKR1, RUNX1T1, ANKS1A, POGZ, MAPK10, DNAAF9, ATCAY, ARNT, FAM168A, PHYHIPL, AAK1, INA, WNK1, SYT13, KANSL1, SLC35F1, ABAT,
KIF5A, GNAS, UBN2, ADAM22, ANKRD17, FOXJ3, SLITRK2, KAT6B, CD200, LGI2, PHF12, SH3BGRL2, RABGAP1, GIGYF2, HCN4, LSAMP, GABRA3, SEMA6A, GPATCH8, R3HDM1, ZC3H12B, TDRKH, FAM193A, GLRA2, NOL4L,
PLEKHM3, RALGPS1, CBLL1, CBL, CACNA2D2, LINGO1, UNC13A, SMAP2, KMT2C, BRAF, IGLON5, DLG2, KMT2E, MEIS3, RNF38, RALYL, CPLX2, JPH4, ADD2, CASTOR3P, SHISA7, IKZF4, BRINP2, HIPK2, CACNG5,
RUNDC3B, AKAP6, ZNF549, HSPA12A, PUM1, NOVA2, INPP5F, FRY, RET, SSBP3, RERE, PTPN18, HECW1, SRRM3, MYT1, MAST1, MYT1L, CAMTA1, TRIM52, BCL9, NCOA1, GPR149, MAP3K13, SRSF4, SEC61A2,
EIF4ENIF1, PRRC2C, ATL1, TAGLN3, GABBR2, LONRF2, PRPF38A, SCRT2, TRH, SLC17A6, FSTL4, MARK1, FRRS1L, SCN8A, BMPR2, SCG3, PLEKHA6, RALGAPA2, PPM1E, FAM161B, EBF1, DPYSL5, PHF8, MAPT, AVL9,
NUDT3, CCDC136, NRN1, ZC3H13, INO80D, LMLN, TERF2, BPTF, CRHR2, KIF5C, HUNK, NLGN3, CNTNAP2, KIF3A, TMOD2, GRM3, ELAVL3, GPRC5B, KIF3C, TUBGCP4, GNG3, KMT2A, TMCC1, BICRAL, RNF111,
ATP6V1G2, RALGAPB, NFASC, ZNF521, PAK5, SETD2, PAIP2, SYT7, FGF9, PLEKHA8, ZNF423, CHRNA4, UNC5C, SANBR, MLLT10, NOVA1, RBFOX1, RP3-403A15.5, ARID3B, CCDC184, LRRC37BP1, ZKSCAN1, GALNT8, SIMC1, CELF4,
SETBP1, RUFY3, ADARB1, HIVEP3, CACNG3, GRK3, BMERB1, RGS7, NCOA2, AGAP1, ANK2, MYO5A, MARF1, ARRB2, NUP214, ESRRG, GPR153, ZNF609, SRGAP3, MAPK8IP2, PRPF8, TSC1, ACVR1B, BARHL2, SEZ6L,
SYNJ1, KIF1B, RIMKLA, ANKHD1, KCNA2, RAPGEF2, KLC1, RPH3A, KCNQ3, SPATA6, JAKMIP2, DRD2, CRMP1, PPP1R1C, MLLT11, OLFM1, OTUD7A, DNAI1, ZNF33A, ARHGEF11, RNF157, WIPF3, DNAJB5, ARMCX4, MAP1B,
DTX1, GPRIN1, GDI1, SAMD14, NRG1, RIMS3, C3orf70, OARD1, ST8SIA3, VSTM2A, SV2A, SPTAN1, RAB15, INPP4A, TMEM74, RIT2, ZNF624, C2CD3, MARCHF3, VMA12, ABLIM2, NSG1, AFF2, ZNF507, CEP15
